calcitriol
Homo sapiens, DSigDB

Evidence: PubChem bioassay activity

Targets (11):
- NLRP3 (NLR family pyrin domain containing 3)
- JAK2 (Janus kinase 2)
- ESR1 (estrogen receptor 1): Potency 29.8493 uM; ER Potency (uM) 31.0171 uM
- DRD3 (dopamine receptor D3)
- AHR (aryl hydrocarbon receptor): Potency 10.5909 uM
- AR (androgen receptor): Ratio Potency (uM) 21.3138 uM; Potency 26.6032 uM; AR Potency (uM) 29.8493 uM
- KCNQ1 (potassium voltage-gated channel subfamily Q member 1)
- NOD1 (nucleotide binding oligomerization domain containing 1)
- HSP90AA1 (heat shock protein 90 alpha family class A member 1)
- TDP1 (tyrosyl-DNA phosphodiesterase 1): Potency 9.4411 uM
- GMNN (geminin DNA replication inhibitor): Potency 21.136 uM
